Gene set: SKNFI AUTONOMIC GANGLIA
Species: Homo sapiens
Database: Enrichr library Cancer Cell Line Encyclopedia
Set type: genes highly expressed in a cancer cell line relative to other lines
Resource: https://portals.broadinstitute.org/ccle/home

Genes (349):
MARCHF11, AARS2, ABCD2, ACE, ACTL6B, ACVR1B, ADAD1, ADAM22, ADCYAP1, ADCYAP1R1, ADGRB3, AKAP6, ANK2, AP3B2, APLNR, AQP10, ARHGAP36, ASCL1, ASTN1, ASTN2, ATCAY, ATP6V1G2, ATRNL1, BAALC, BEGAIN,
C11orf96, C12orf76, C3orf18, C8orf48, CATSPERT, CCDC152, CCDC184, CCDC33, CCDC54, CCNYL2, CDH10, CDK5R2, CELF3, CEP44, CHGA, CHL1, CHL1-AS2, CHRM1, CHRNA3, CHRNB4, CHST8, CLVS2, CLXN, CNGB1, CNTFR,
COL6A6, CRABP1, CRB1, CRH, CRISP1, CRMP1, CSRNP3, CTNNA2, CUX2, CYB561, CYSLTR2, DBH, DDC, DGKI, DIABLO, DIRAS2, DISP3, DKK2, DLGAP2, DLK1, DNAAF4, DNAH10, DNAH6, DOK4, DPP6,
DRC12, DRC2, EDNRA, ELAVL3, ELAVL4, EML5, EML6, ENTPD3, ERICH6, EYA1, FAIM2, FAM131A, FAM131B, FAM162B, FAM163A, FAM222A, FAM32A, FBLL1, FBXO8, FEV, FGL1, FILIP1, FLJ35816, FLJ37201, FNDC3A,
FOXR2, GABRB3, GALNT8, GALR1, GAP43, GATA2, GDNF, GFRA2, GNAO1, GNG3, GNG8, GPR22, GPR50, GRIK2, GRIK5, GUCA1A, HAND1, HAND2, HAND2-AS1, HPCAL4, HS3ST5, HS6ST3, HSD11B1L, HTR1E, HTR3A,
HTR3B, HYAL6P, IGSF9B, IL11RA, ISL1, JPH3, JPH4, KCNA6, KCNAB1, KCNT1, KCTD10, KCTD2, KIF26A, KIF5A, KIF5C, LHFPL4, LMO1, LMX1A, LOC100130700, LOC100505576, LOC100506504, LOC100506817, LOC100507261, LOC100507423, LOC100507433,
LOC100507525, LOC100652994, LOC121952, LOC145783, LOC150568, LOC151174, LOC283143, LOC340017, LOC400238, LOC440117, LOC441601, LOC441666, LOC644135, LOC728052, LONRF2, LRP2BP, LRRC4B, LRRC55, LRRC63, LTK, MAB21L1, MAB21L2, MAGEA10, MAGEB1, MAGEE2,
MAGEL2, MAP6, MAPK10, MCHR1, MFAP1, MORF4L1, MRAP2, MTMR7, MYRIP, NAA11, NACAD, NBEA, NECAB1, NEFL, NEFM, NFKBIE, NGRN, NKX6-1, NOX3, NPBWR2, NPY, NPY2R, NRSN1, NSG2, NTRK3,
NUDT10, OGDHL, OPRM1, OR1C1, OR2J3, P2RX3, PCBP3, PCDH15, PCDH19, PCDH9, PCDHAC1, PCDHB6, PCDHB8, PCDHGB6, PCP4, PDE3A, PDZD4, PEG3, PEG3-AS1, PHF21B, PHKG1, PHOX2A, PHOX2B, PHYHIPL, PIRT,
PLPPR5, PLXNA2, PLXNA4, POMC, PPP4R3C, PRPH, PRSS12, PRSS30P, PSMD9, PTGFR, PURG, RAB39A, RAB3C, RAPGEF4, RASGRF1, RET, RGS5, RIC3, RIIAD1, RIMBP2, RIMS3, RIMS4, RND2, RP1-177G6.2, RPH3A,
RSPH9, RTL5, RTN1, RUNDC3A, SCG3, SCN2A, SCN3B, SEC61A2, SEMA6D, SERP2, SEZ6L, SGCG, SGSM1, SHD, SIX6, SLC10A4, SLC18A1, SLC18A3, SLC30A8, SLC4A8, SLC5A12, SLC5A7, SLC6A2, SLC7A14, SLC7A2,
SMAD9, SNAP91, SNX11, SOAT2, SOX11, SPATA22, SPATS1, SPEM2, SPSB4, SSTR2, SSUH2, SSX1, ST6GALNAC3, ST8SIA2, ST8SIA3, STMN2, STMN4, STRA6, SVOP, SYN2, SYNPO2, SYT4, SYT9, TAC3, TAF1L,
TAFA5, TBX3, TCEAL7, TENM4, TEX14, TFAP2B, THSD7A, TKTL2, TLN2, TLX2, TMEM108, TMEM130, TMEM151B, TMEM169, TMEM176B, TMEM198, TMEM35A, TMEM59L, TMOD1, TMOD2, TPTE, TRHR, TRIM36, TRPV3, TSPAN18,
TTBK1, TTBK2, TTC9B, TUB, TVP23A, UBE2N, UBL7, UNC5C, UNC79, VAT1L, VGF, VIP, VN1R10P, VPS33A, XK, ZAR1, ZKSCAN7, ZNF233, ZNF235, ZNF300P1, ZNF560, ZNF780A, ZNF780B, ZSCAN12P1
